Organism: Rattus norvegicus
Source: miEAA, miRBase Seed family mature

microRNAs (1):
rno-miR-181a-2-3p

microRNA set: CCACCAA
